Diphosphomevalonate decarboxylase (MVD)
Therapeutic Target Database, literature-reported target

Gene: MVD
Synonyms: Mevalonate pyrophosphate decarboxylase; Mevalonate (diphospho)decarboxylase; Mevalonate (diphospho)Diphosphomevalonate decarboxylasedecarboxylase; MVD
Class: Carbon-carbon lyase
EC number: EC 4.1.1.33
Function: Performs the first committed step in the biosynthesis of isoprenes.

Drugs by highest clinical status
Investigative: PMID17888661C18 (inhibitor); P'-geranyl 3,5,8-trihydroxy-3-methyloctanate 8-diphosphate (inhibitor); P'-geranyl 3,5,9-trihydroxy-3-methylnonanate 9-diphosphate (inhibitor); P'-geranyl 3,5,7-trihydroxy-3-methylheptanate 7-diphosphate (inhibitor); diphosphoglycolyl proline (inhibitor); PMID17888661C19 (inhibitor); analog 3 (Vlattas et al., 1996) (inhibitor); 2,2-difluoromevalonate 5-diphosphate (inhibitor); 6-fluoromevalonate pyrophosphate (inhibitor); P'-geranyl 2-fluoromevalonate 5-diphosphate (inhibitor); 2-fluoromevalonate 5-diphosphate (inhibitor); 6-fluoromevalonate 5-diphosphate (inhibitor)
